Set: MP_INCREASED_ENERGY_EXPENDITURE
Species: Mus musculus
Database: MSigDB 2026.2.Mm, Mammalian Phenotype Ontology
Description: increase in the number of calories used per unit time or decrease in weight gain for a given amount of food eaten
Exact source: MP:0004889

Members (191):
Ranbp2, Zfp217, Sik3, Cidec, Nr1h4, Rock2, Ahnak, Arid5b, Chchd4, Npy6r, Smim20, Kcnj11, Plin2, Fabp5, Robo4, Acot13, Ppp1r3c, Ppargc1a, Inpp5k, Crtc3, Lclat1, Adcy3, Inppl1, Mpzl3, Ptpn1,
Slc25a24, Cbl, Saa3, Eprs1, Nmur2, Mark3, Adipor2, Nsun2, Gpr50, Fabp2, Abcg1, Npc1l1, Tchp, Pde10a, Gatm, Npffr2, Clstn3, Tmem18, Akt2, Crbn, Prkar2b, Adgra1, Ahsg, Mboat4, Pparg,
Sra1, Itprid2, Agtr2, Mapk13, Cacna1g, Lrp6, Mark4, Plin3, Otp, Hspa12a, Col5a3, Fmo5, Aebp1, Ncor1, Lncenc1, Mfsd2a, Lyplal1, Arhgef11, Mogat2, Trpv1, Rln3, Ghsr, Ccdc92, Ucp1, Acot11,
Gpsm1, Hadh, Alkal2, Or4m1, Impact, Ccny, Abhd11, Mir378a, C1qtnf2, Camkk2, Gt(ROSA)26Sor, Cnot6l, Mark2, Pnlip, Socs3, Cers6, Lcorl, Irx3, Foxs1, Dusp1, Pask, Galp, Cnot3, Akap9, Creb3,
Vcp, Nr2c2, Adipoq, Plin1, Acer1, Cnr1, Adig, Prkag2, Trpc4ap, Gpat3, Rcan2, Ins2, Epm2a, Noct, Plaat3, Hmga2, Esrra, Zbtb22, Gpr21, Rad18, Mc4r, Ppp1r3g, Slc13a5, Tlr2, Cacna1b,
Mapk8, Sertad2, Gip, Lrrc8c, Lrp3, Ptpn11, Abhd6, Dnajc30, Dgat1, Fto, Adam29, Gdf3, Slurp1, Igf2bp2, Gcgr, Slc27a5, Xaf1, Tafa1, Apol6, Kcna3, Trim72, Sdc3, Smad2, Slc25a25, G0s2,
Samd4, Cckbr, Ncoa3, Scn4a, C1ql4, Tnf, Tbc1d1, Ccdc198, Tmem126b, Htr2c, Gm16364, Or12d17, Mchr1, Traj18, Cyth3, Crebbp, Lnpep, Cnpy2, C1qtnf1, Arv1, Pnrc2, Rmi1, Cav1, Lgals12, Pitx3,
Maf1, Kmt2d, Sgms2, Plaat1, Fbn1, Lipe, Ccdc7a, Bcat2, Bmal1, Prcp, Prkab1, Mtm1, Col1a1, Akt1, Slc38a10, Scd1
